increased basal cell carcinoma incidence
Mus musculus, Mouse Genome Informatics, Mammalian Phenotype annotations of single-gene genotypes

greater than the expected number of a slow-growing, invasive, but usually non-metastasizing neoplasm that originates from basal keratinocytes in the epidermis, occurring in a specific population in a given time period

Identifier: MP:0004208
Parent terms: is a increased carcinoma incidence; is a increased skin tumor incidence

Genes whose perturbation gives this phenotype (4):
- Mlh1 (mutL homolog 1): Mlh1<tm1Wed>/Mlh1<tm1Wed> PMID:18337503
- Msh6 (mutS homolog 6): Msh6<tm1Wed>/Msh6<tm1Wed> PMID:15324697
- Ptch1 (patched 1): Ptch1<tm1Mps>/Ptch1<+> PMID:10545995
- Tom1l2 (target of myb1-like 2 (chicken)): Tom1l2<Gt(XG909)Byg>/Tom1l2<Gt(XG909)Byg> PMID:18343975
